GO term: aortic valve morphogenesis
Species: Homo sapiens
Database: Gene Ontology annotations
Description: The process in which the structure of the aortic valve is generated and organized.
Identifier: GO:0003180
Parent terms: is a heart valve morphogenesis; part of aortic valve development
Child terms with annotated genes: aortic valve formation (2)
Aspect: biological process
Evidence codes: IDA direct assay; IEA electronic annotation; IMP mutant phenotype; ISS sequence or structural similarity; NAS non-traceable author statement; TAS traceable author statement

Genes annotated directly (28):
- ADAMTS19 (ADAM metallopeptidase with thrombospondin type 1 motif 19): involved in, IMP PMID:31844321; IMP PMID:32323311; IEA
- AXIN2 (axin 2): involved in, ISS
- DLL4 (delta like canonical Notch ligand 4): involved in, IDA PMID:26491108
- EMILIN1 (elastin microfibril interfacer 1): involved in, ISS (occurs in aortic valve leaflet; part of positive regulation of extracellular matrix assembly); IEA
- GATA4 (GATA binding protein 4): involved in, IMP PMID:29325903
- GATA5 (GATA binding protein 5): involved in, IMP PMID:22641149; IMP PMID:24638895; ISS; IEA
- HEY1 (hes related family bHLH transcription factor with YRPW motif 1): involved in, ISS
- HEY2 (hes related family bHLH transcription factor with YRPW motif 2): involved in, TAS PMID:20951801; ISS; IEA
- HEYL (hes related family bHLH transcription factor with YRPW motif like): involved in, TAS PMID:20951801
- JAG1 (jagged canonical Notch ligand 1): involved in, NAS PMID:20951801
- NFATC1 (nuclear factor of activated T cells 1): acts upstream of or within, ISS
- NKX2-5 (NK2 homeobox 5): involved in, TAS PMID:29325903
- NOS3 (nitric oxide synthase 3): involved in, TAS PMID:29325903; ISS (occurs in aortic valve leaflet); ISS; IEA
- NOTCH1 (notch receptor 1): involved in, IMP PMID:16025100; IMP PMID:17662764; IMP PMID:18593716; ISS (results in morphogenesis of aortic valve leaflet); 1 more
- NPPA (natriuretic peptide A): involved in, TAS PMID:29325903
- ROBO1 (roundabout guidance receptor 1): involved in, ISS (results in morphogenesis of aortic valve leaflet)
- ROBO2 (roundabout guidance receptor 2): involved in, ISS (results in morphogenesis of aortic valve leaflet)
- ROCK1 (Rho associated coiled-coil containing protein kinase 1): involved in, ISS (occurs in aortic valve)
- ROCK2 (Rho associated coiled-coil containing protein kinase 2): involved in, ISS (occurs in aortic valve)
- SLIT2 (slit guidance ligand 2): involved in, ISS (occurs in aortic valve leaflet); IEA
- SMAD6 (SMAD family member 6): involved in, IMP PMID:22275001
- SNAI1 (snail family transcriptional repressor 1): involved in, TAS PMID:20951801; IEA
- SNAI2 (snail family transcriptional repressor 2): involved in, TAS PMID:20951801; IEA
- SOX9 (SRY-box transcription factor 9): involved in, IDA PMID:22110751
- TBX20 (T-box transcription factor 20): involved in, IMP PMID:18275040; IMP PMID:18834961
- TGFB1 (transforming growth factor beta 1): involved in, IMP (occurs in aortic valve) PMID:26634652; IEA
- TGFBR2 (transforming growth factor beta receptor 2): involved in, IMP PMID:20101701
- TWIST1 (twist family bHLH transcription factor 1): involved in, IMP PMID:20804746; IEA

Genes annotated directly: involved in, ISS; IEA (9):
ADAMTS5, BMP4, EFNA1, ELN, GATA3, RB1, SLIT3, SMAD2, TIE1

Further genes annotated to more specific terms (2):
RHOA, CDH11
